Organism: Homo sapiens
Source: Rat Genome Database disease ontology annotations
Further genes annotated only to more specific terms: 3524
Evidence codes: EXP inferred from experiment; IAGP association of genotype and phenotype; IDA direct assay; IEP expression pattern; IMP mutant phenotype; ISO sequence orthology; TAS traceable author statement

Genes annotated directly (179):
- ADAM19: IAGP from ClinVar PMID:27993330
- ADAMTSL3: IAGP from ClinVar PMID:27993330
- AFAP1L2: EXP from CTD PMID:29059373
- AKT1 (AKT serine/threonine kinase 1): EXP from CTD PMID:21351258; IAGP from ClinVar PMID:27993330
- ANXA1: EXP from CTD PMID:15274141; IEP PMID:8919037
- ANXA2: EXP from CTD PMID:15274141
- ANXA5 (annexin A5): EXP from CTD PMID:15274141
- APC: IAGP from ClinVar PMID:27993330
- APOBEC3B: EXP from CTD PMID:23852168
- AQP3: EXP from CTD PMID:21401805
- AREG: EXP from CTD PMID:11237771
- ATM: EXP from CTD PMID:25125259
- BCL2: disease progression, ISO PMID:16309543
- BIRC5: EXP from CTD PMID:26432044
- CARD18: EXP from CTD PMID:22514692
- CAV1: ISO PMID:23267770
- CCL2: EXP from CTD PMID:25199511
- CCND1: EXP from CTD PMID:26432044 | susceptibility, IAGP PMID:18548202
- CD163 (CD163 molecule): IAGP from ClinVar PMID:27993330
- CDH1: EXP from CTD PMID:17520682
- CDKN1A: IEP PMID:11028856 | disease progression, IEP PMID:9655223
- CDKN2A: EXP from CTD PMID:25125259; ISO PMID:15057871
- CDKN2B: IEP PMID:18564286
- CEBPA: EXP from CTD PMID:17510391
- CFH: IEP PMID:23938460
- CHEK2: IAGP from ClinVar PMID:16794575
- CHRNA3: IAGP from ClinVar PMID:27993330
- CLDN1: EXP from CTD PMID:33665778
- CLU: severity, ISO PMID:15126350
- COL7A1: IAGP from ClinVar PMID:25741868
- CREBBP: EXP from CTD PMID:27158780
- CRYAB: EXP from CTD PMID:15274141
- CSNK2A1 (casein kinase 2 alpha 1): EXP from CTD PMID:18572023
- CSNK2A2: EXP from CTD PMID:18572023
- CSNK2B: EXP from CTD PMID:18572023
- CTLA4: susceptibility, IAGP PMID:19622768
- CTTN: EXP from CTD PMID:27148699
- CXCL8: EXP from CTD PMID:15956251
- CYP1A2: EXP from CTD PMID:22072123
- CYP1B1: EXP from CTD PMID:22114726
- DSPP: EXP from CTD PMID:21103065
- DUSP1: IEP PMID:23892499
- EGFR: EXP from CTD PMID:12942316; IAGP from ClinVar PMID:27993330
- EGR1: IAGP from ClinVar PMID:27993330; IEP PMID:11948124
- ENO1: EXP from CTD PMID:15274141
- EP300: EXP from CTD PMID:27158780
- ERCC2: EXP from CTD PMID:17687452
- ERCC6: severity, ISO PMID:9150142
- FAM13A: IAGP from ClinVar PMID:27993330
- FAS: IAGP from ClinVar
- FGF7: IEP PMID:17306351
- FGFR1: EXP from CTD PMID:22286583
- FGFR2: IEP PMID:17306351
- FHIT: IAGP PMID:17467893
- FLT1: IAGP from ClinVar PMID:27993330
- FOXA1: EXP from CTD PMID:32717239
- FOXP2: IAGP from ClinVar PMID:27993330
- GAPDH: EXP from CTD PMID:15274141
- GPX1: EXP from CTD PMID:15557674
- GREP1: EXP from CTD PMID:34652879
- GSTM1: EXP from CTD PMID:22072123
- GSTP1: IAGP PMID:11511301
- HCAR2: EXP from CTD PMID:21655214
- HCAR3: EXP from CTD PMID:21655214
- HDAC1: EXP from CTD PMID:21527555
- HDAC2: EXP from CTD PMID:21527555
- HGF: EXP from CTD PMID:21273587
- HRAS: EXP from CTD PMID:24224046; IAGP PMID:8453633
- HSPA8: EXP from CTD PMID:15274141
- HSPB1: EXP from CTD PMID:15274141
- HTR4 (5-hydroxytryptamine receptor 4): IAGP from ClinVar PMID:27993330
- IFNA2: EXP from CTD PMID:17172406
- IL2: treatment, IDA PMID:11023201
- IL6: EXP from CTD PMID:26372664
- ING1: IAGP PMID:10866301
- INPP5A: EXP from CTD PMID:25759212
- IRAK1: disease progression, IMP PMID:24302991
- ITGA5: EXP from CTD PMID:21401805
- ITGB1: EXP from CTD PMID:21401805
- IVL: EXP from CTD PMID:18572023
- KDR: ISO PMID:16251423
- KITLG: ISO from OMIA PMID:1399782
- KLF5: EXP from CTD PMID:27158780
- KMT2C: severity, IAGP PMID:25303977
- KNSTRN: EXP from CTD PMID:25194279
- KRAS: EXP from CTD PMID:19435901
- KRT1: EXP from CTD PMID:18572023
- KRT10: EXP from CTD PMID:18572023
- KRT14: EXP from CTD PMID:16543248
- KRT6B: EXP from CTD PMID:15274141
- LGALS7: EXP from CTD PMID:15274141
- LGR6: EXP from CTD PMID:28945253
- LORICRIN: EXP from CTD PMID:18572023
- LTA4H: ISO PMID:17985342
- LZTS1: IAGP PMID:10097140
- MAL: EXP from CTD PMID:19445022
- MANF: susceptibility, IAGP PMID:8971156
- MAPK1: EXP from CTD PMID:21401805
- MAPK3: EXP from CTD PMID:21401805
- MET: EXP from CTD PMID:22948846
- MIR205: EXP from CTD PMID:21563230
- MLH1: IAGP from ClinVar PMID:27993330
- MMP2: IEP PMID:21624249
- MMP9: EXP from CTD PMID:18572023; IEP PMID:18254958; IEP PMID:21624249; 2 more
- MRPL13: EXP from CTD PMID:15274141
- MS4A1: EXP from CTD PMID:22514692
- MT1A: EXP from CTD PMID:17418620
- MT1X: ISO from CTD PMID:16543248
- MTHFR: susceptibility, IAGP PMID:17627246
- MUC5AC: IAGP from ClinVar PMID:27993330
- MYC: EXP from CTD PMID:26432044
- NCOA3: EXP from CTD PMID:20852035
- NFE2L2: EXP from CTD PMID:18572023
- NLRP3: IAGP from ClinVar PMID:27993330
- NME1: severity, IEP PMID:8978595
- NOTCH1: EXP from CTD PMID:27923803
- NOTCH2: EXP from CTD PMID:27923803
- NOTCH3: EXP from CTD PMID:27923803
- NOTCH4: EXP from CTD PMID:27923803
- OCA2: susceptibility, IAGP PMID:24617981
- OGG1: ISO PMID:16024598
- PGAM1: EXP from CTD PMID:15274141
- PIK3CA: EXP from CTD PMID:24224046
- PKD1: IAGP from ClinVar PMID:25741868
- PLAU: severity, IEP PMID:12866027
- PPIA (peptidylprolyl isomerase A): EXP from CTD PMID:15274141
- PRKDC: EXP from CTD PMID:25125259
- PRTFDC1: EXP from CTD PMID:17599052
- PTGER1: EXP from CTD PMID:21739481
- PTGS2: EXP from CTD PMID:16543248
- PTK2: EXP from CTD PMID:21401805
- PTPN11: EXP from CTD PMID:26432044
- PYCARD: EXP from CTD PMID:16778195
- RACK1: EXP from CTD PMID:15274141
- RAD52 (RAD52 DNA repair protein): EXP from CTD PMID:26013599
- RARB: EXP from CTD PMID:17549354
- RASA1: EXP from CTD PMID:27158780
- RB1: IAGP from ClinVar PMID:27993330
- RIN3: IAGP from ClinVar PMID:27993330
- RIPK1: IEP PMID:19778795
- RNF168: EXP from CTD PMID:34873829
- RNF6: IAGP PMID:12154016
- ROS1: IAGP from ClinVar PMID:27993330
- RPE65: IEP PMID:16181461
- SEM1: EXP from CTD PMID:18922899
- SERPINA1: IAGP from ClinVar PMID:27296815
- SERPINB3 (serpin family B member 3): EXP from CTD PMID:15274141
- SFN: EXP from CTD PMID:15274141
- SIRT3: EXP from CTD PMID:21472714
- SLC45A2: EXP from CTD PMID:19578363
- SMURF2: TAS PMID:17726579
- SOD2: EXP from CTD PMID:12543247
- SOX2: EXP from CTD PMID:19801978; IEP PMID:23518916
- SPRR1A: EXP from CTD PMID:8617999
- STAT3: EXP from CTD PMID:17566705 | disease progression, IDA PMID:16043897
- STK11: EXP from CTD PMID:17676035; IAGP from ClinVar PMID:27993330
- TERC: EXP from CTD PMID:16051514
- TERF1 (telomeric repeat binding factor 1): ISO PMID:19679647
- TGFB1: EXP from CTD PMID:20852150
- TIAM1: EXP from CTD PMID:27862620
- TLR4: IAGP from ClinVar PMID:27993330
- TLR9: IEP PMID:17440926
- TNFRSF1A: ISO PMID:15044707
- TP53 (tumor protein p53): EXP from CTD PMID:17979968; IAGP from ClinVar PMID:11793474; IAGP from ClinVar PMID:17576681; 6 more
- TP63: EXP from CTD PMID:21527555
- TPI1: EXP from CTD PMID:15274141
- TSC1: EXP from CTD PMID:18538015
- TSC2 (TSC complex subunit 2): EXP from CTD PMID:18538015
- TYMS: EXP from CTD PMID:16280240
- UBA1: EXP from CTD PMID:19014429
- UBA7: EXP from CTD PMID:19014429
- UMPS: EXP from CTD PMID:16757204
- VDAC2: EXP from CTD PMID:15274141
- VDR: IAGP PMID:16950800; IAGP PMID:22213323
- VEGFA: EXP from CTD PMID:15956251
- WWOX: EXP from CTD PMID:17575124; IAGP PMID:11956080
- XPC: EXP from CTD PMID:27777383
- XRCC5: IEP PMID:16497868
- XRCC6: IEP PMID:16497868

Disease: squamous cell carcinoma
A carcinoma that derives from squamous epithelial cells.
Identifier: DOID:1749
Synonyms: epidermoid carcinoma; malignant squamous cell tumor; planocellular carcinoma; SCC; squamous carcinoma; squamous carcinomas
Parent terms: is a carcinoma; is a squamous cell neoplasm
Child terms with annotated genes: pharynx squamous cell carcinoma (4); oropharyngeal squamous cell carcinoma (1); pancreatic squamous cell carcinoma (1); conjunctival squamous cell carcinoma (1); malignant mesothelioma (146); vulva squamous cell carcinoma (4); laryngeal squamous cell carcinoma (26); skin squamous cell carcinoma (12); bladder squamous cell carcinoma (1); cervical squamous cell carcinoma (23); esophagus squamous cell carcinoma (196); lung squamous cell carcinoma (1800); adenosquamous carcinoma (4); head and neck squamous cell carcinoma (1987); basaloid squamous cell carcinoma (1); anal canal squamous cell carcinoma (2); maxillary sinus squamous cell carcinoma (1); Palmoplantar Hyperkeratosis with Squamous Cell Carcinoma of Skin and Sex Reversal (1); Bowen's Disease (6); Cancer, Alopecia, Pigment Dyscrasia, Onychodystrophy, and Keratoderma (1); Aerodigestive Tract Squamous Cell Carcinoma (270)
